DMRTB1 (DMRT like family B with proline rich C-terminal 1)
Homo sapiens, ChEA3 tissue library, retina

Content: genes co-expressed with the factor in samples of this tissue

Co-expressed genes (300):
NDUFB2P1, HS6ST2, CH17-212P11.4, AC006987.6, ACE2, FABP9, ELOVL3, UPK2, OBSCN-AS1, TRIM60P19, CTBP2P4, KRT78, CEACAM7, RPL26P31, MC5R, CCDC42, HTR1E, OR5AK4P, KLK7, RP11-114H24.2, IL36G, HMGB3P17, OR4A11P, NPM1P23, TRDJ2,
KLHL10, RP11-149F8.4, CYP4F62P, STAB1, RP11-172C16.4, NCOR1P3, RP11-472E5.3, RPSAP34, CCDC169-SOHLH2, RP4-816N1.8, BPIFB3, MYO5BP1, IGKV1D-32, RP11-216M21.4, DUX4L45, MAG, CCL19, RPS27P5, CDC50B, OR4C3, AP000593.6, OR5H8, HSPE1P10, OR5D18, CFHR5,
RP11-56P9.4, CMB9-14B22.1, CHRNA9, IGKV1OR22-1, API5P2, REXO1L8P, RP11-104C4.2, NF1P10, TPSD1, TRMT112P1, RP11-298E10.1, AC103563.7, RP1-43O17.1, RP11-453N3.7, RP5-937E21.1, ADAM6, RP11-697E23.1, SLC9A3P2, CEACAM21, RP13-278H16.2, RP11-340M11.1, PDE4DIPP1, OR5G1P, RP11-152F13.10, CYP2C18,
CTD-2314B22.2, OR5BN2P, FABP12P1, IGKV1D-33, RP11-547M24.1, VN1R7P, GAPDHP27, ASTL, OR11H2, RP11-486M3.2, TXNP7, RP11-341A22.1, RP11-395A23.1, MTCO2P20, RP11-483E23.7, OR10X1, ABCC6P2, ARL2BPP7, IGHV1OR15-9, GPBAR1, RP11-178C3.7, FAM166AP3, IGHD3-16, IGKJ3, DEFB112,
LINC03052, RP11-132M7.2, RP11-405F3.2, RP11-191A15.4, ELK1P1, RP5-964H19.4, SS18L2P2, IGLV10-67, TRAV15, OR4R2P, RP11-557C9.3, RP11-758I14.2, RP11-95P2.4, RP3-455H14.1, MTCYBP8, RAB9BP1, RP11-568J23.7, KRTAP4-5, CSTP2, HAUS4P1, SLC20A1P1, CTD-2282P23.1, GPM6BP3, GS1-600G8.4, MTND1P33,
SRRM1P2, ADAM20P3, RP11-192C21.3, SOFU1, CTC-457E21.5, FKBP4P8, RPSAP62, MAPRE1P3, KRTAP13-1, RP11-750I4.2, DPH3P2, HMGB3P5, RP11-1036E20.7, TRBV9, RP11-483E23.9, ADGRE3, CYP2A7P1, RP11-388E23.4, RP11-294L11.1, OR10H1, FKBP4P2, OR4K5, B3GNT2P1, AC106883.1, AC007969.4,
VN1R66P, OR51A2, IGHV3-63, SOHLH1, SNRPGP6, TAAR2, OR5F2P, OR7E5P, AP000351.13, AC013269.5, RP11-101K23.1, RP11-259P15.1, OR10J1, TAAR9, IGLL4P, IGLV2-33, UBE2V1P11, GOLGA6L17P, MIPEPP2, CTD-2117L12.3, MTND3P5, OR2Q1P, RP11-459O16.7, AL662852.1, AL929561.1,
BX248413.1, CR388407.1, CR547123.1, CR933783.1, OR5D14, RP11-72M10.2, IGLVIV-66-1, ERVW-2, OR8H2, OR4A46P, LDHBP3, OR4C15, IGKV1OR2-2, TRIM64, RP1-241P17.7, AP000361.2, GAPDHP53, OR10H5, RPEP2, RP3-455E7.1, MTND3P17, RP11-560A7.1, POM121L8P, PRKACG, CIMAP2,
RP11-548K12.12, AWAT1, BNIP3P32, RP11-471G13.2, BNIP3P35, HNRNPA1P65, AC016561.1, RP11-169K19.1, FRG2IP, HDGFL1, TTC24, RP11-212J19.1, OR7E46P, SNRPGP11, RP11-393B14.2, CTAGE15, RP4-633H17.2, RP11-417L14.1, RP11-576N17.4, SDHCP1, RP11-558F24.2, RP3-428A13.1, MARK2P11, IGKV1-17, NPIPB6,
RP1-215K18.4, GATA1, BNIP3P41, RP4-742C19.12, RP11-32B5.2, RP11-314A15.2, SERPINB4, SLC2AXP1, RP3-393B19.1, OR2S1P, OR10G1P, OR13F1, NPM1P11, MTND6P12, REG3G, RP11-266I3.7, RP3-359N14.1, C11orf21, OR4F5, ABCD1P3, RP3-358H7.1, RP11-435I3.1, KRT25, RP11-10L12.1, OR8U1,
SP7, OR4X1, MRPL50P2, OR10D3, POLR3GP2, Z95114.7, B3GNT6, RP13-644M16.3, MRPS15P1, KLF3P2, RP11-955H22.2, FSHB, RP11-613F22.7, RPL32P34, VN1R4, OR4A41P, HSPE1P14, EEF1GP6, OR10P1, CTD-2353N24.1, GAPDHP15, OR7E105P, OR51A4, XAGE2, HSD3BP1,
AC009060.2, MTND4P31, CLDN25, RPL31P33, IGKV5-2, RP4-710L4.2, CDX2, RP11-88E18.1, SNRPGP12, ACTBP1, DDX6P1, CTD-2319I12.9, USP24P1, PRAMEF32P, AC008850.3, MAGEB18, RIOK3P1, RASAL3, MTND1P18, NTF6A, SDAD1P4, RPA2P2, AC019097.7, SYNE4, AC097499.2
